Organism: Bos taurus
Source: Gene Ontology annotations
Aspect: biological process
Evidence codes: IEA electronic annotation

Genes annotated directly (1):
- SHOX2 (SHOX homeobox 2): involved in, IEA

Further genes annotated to more specific terms (1):
MEF2C

GO term: sinoatrial valve development
The progression of the sinoatrial valve over time, from its formation to the mature structure.
Identifier: GO:0003172
Synonyms: SA valve development
Parent terms: is a heart valve development
Child terms with annotated genes: sinoatrial valve morphogenesis (1)
